sensory dendrite
Homo sapiens, Harmonizome dataset COMPARTMENTS Text-mining Protein Localization Evidence Scores

A dendrite that is found on a sensory neuron, and directly transduces a sensory signal from the sensory neuron to another neuron. (Gene Ontology, GO_0071683)

Set type: cellular component
Association: protein-cellular component associations from automated text-mining of biomedical literature
Measurement: association by text-mining

Genes (13):
SYNGR2, ZAN, STK38, L1CAM, ENTPD2, FXYD1, IARS1, PAX7, PAX6, PTCH1, FURIN, GRB2, NPS
